# increased nucleosome occupancy at highly transcribed RNA polymerase II genes

Organism: Schizosaccharomyces pombe
Source: PomBase single-locus phenotype annotations

A cellular process phenotype observed in the vegetative growth phase of the life cycle in which nucleosome occupancy is greater than normal in chromatin regions where RNA polymerase II actively transcribes genes. Nucleosome occupancy measures the tendency for DNA in a given region to be packaged into nucleosomes.

Genes whose perturbation gives this phenotype (2):
- fft3 (protein Fft3): fft3delta (deletion, Co-immunoprecipitation experiment) PMID:28218250
- spt16 (histone H2A-H2B chaperone, FACT complex subunit Spt16): spt16-1 (unknown, Not assayed or wild type, Co-immunoprecipitation experiment) PMID:28218250

Identifier: FYPO:0005950
Synonyms: increased nucleosome occupancy at highly transcribed RNA polymerase II genes during vegetative growth
Parent terms: is a abnormal nucleosome positioning in euchromatin
